Organism: Mus musculus
Source: Alliance of Genome Resources disease annotations
Evidence codes: IEA electronic annotation; TAS traceable author statement

Associated genes (1):
- Tnni3 (troponin I, cardiac 3): implicated, TAS (Tg(Myh6-Tnni3*R146G)133Rbns) PMID:11055985; TAS (Tg(Myh6-Tnni3*R146G)121Rbns) PMID:11055985; TAS (Tg(Myh6-Tnni3*L184)#Rste) PMID:18096573 | implicated via orthology, IEA based on TNNI3 (Hsa)

Disease: hypertrophic cardiomyopathy 7
A familial hypertrophic cardiomyopathy that has material basis in heterozygous mutation in the TNNI3 gene on chromosome 19q13.4.
Identifier: DOID:0110313
Synonyms: CMH7; familial hypertrophic cardiomyopathy 7
Parent terms: is a familial hypertrophic cardiomyopathy
